Organism: Homo sapiens
Source: miEAA, NPInter mature

microRNAs (24):
hsa-miR-103a-2-5p, hsa-miR-1256, hsa-miR-1284, hsa-miR-1305, hsa-miR-132-3p, hsa-miR-140-3p, hsa-miR-146a-3p, hsa-miR-16-1-3p, hsa-miR-212-3p, hsa-miR-300, hsa-miR-3123, hsa-miR-3163, hsa-miR-335-3p, hsa-miR-381-3p, hsa-miR-4282, hsa-miR-4289, hsa-miR-513a-3p, hsa-miR-573, hsa-miR-586, hsa-miR-590-3p, hsa-miR-595, hsa-miR-610, hsa-miR-627-5p, hsa-miR-924

microRNA set: ERAP1
